Organism: Candida albicans SC5314
Source: Gene Ontology annotations
Aspect: molecular function
Evidence codes: IBA biological aspect of ancestor

Genes annotated directly (3):
- PHM5: enables, IBA
- CAALFM_C502220CA (polyphosphatase): enables, IBA
- CAALFM_C703500WA (putative serine/threonine-protein phosphatase): enables, IBA

GO term: endopolyphosphatase activity
Catalysis of the reaction: polyphosphate + n H2O = (n+1) oligophosphate. The product contains 4 or 5 phosphate residues.
Identifier: GO:0000298
Parent terms: is a pyrophosphatase activity
